# desquamative interstitial pneumonia

Organism: Homo sapiens
Source: Alliance of Genome Resources disease annotations
Evidence codes: IEA electronic annotation

An idiopathic interstitial pneumonia that is characterized by the accumulation of bronchiolocentric alveolar macrophages in alveolar spaces and interstitial inflammation and involves mild bronchiolar fibrosis and chronic inflammation.

Associated genes (1):
- SFTPC (surfactant protein C): implicated via orthology, IEA based on Sftpc (Mmu)

Identifier: DOID:0050158
Synonyms: DIP; familial desquamative interstitial pneumonia; familial desquamative interstitial pneumonitis; ILD, DESQUAMATIVE; Interstitial Lung Disease, Desquamative; RBILD
Parent terms: is a idiopathic interstitial pneumonia; is a interstitial lung disease; is a genetic disease
